# sulfate transmembrane transport

Organism: Danio rerio
Source: Gene Ontology annotations
Aspect: biological process
Evidence codes: IBA biological aspect of ancestor; IDA direct assay; IEA electronic annotation

The directed movement of sulfate across a membrane.

Genes annotated directly (5):
- slc13a1 (solute carrier family 13 member 1): acts upstream of or within, IDA PMID:18544660
- slc25a10a (solute carrier family 25 member 10a): involved in, IBA
- slc26a10 (solute carrier family 26 member 10): involved in, IBA
- slc26a5 (solute carrier family 26 member 5): acts upstream of or within, IDA PMID:17442754 | involved in, IEA; IBA
- slc26a6.1 (solute carrier family 26 member 6, tandem duplicate 1): involved in, IEA

Genes annotated directly: involved in, IEA; IBA (5):
- slc26a1 (solute carrier family 26 member 1)
- slc26a6.2 (solute carrier family 26 member 6, tandem duplicate 2)
- slc26a6l2 (solute carrier family 26 member 6, like 2)
- slc26a4 (solute carrier family 26 member 4)
- slc26a2 (solute carrier family 26 member 2)

Identifier: GO:1902358
Synonyms: sulphate transport
Parent terms: is a inorganic anion transport; is a transmembrane transport; is a sulfur compound transport
